# small nucleolar ribonucleoprotein complex assembly (GO:0000491)

Organism: Saccharomyces cerevisiae
Source: YeastEnrichr library GO Biological Process 2018
Set type: genes annotated to a Gene Ontology biological process

Genes (10):
RVB1, SHQ1, TAH1, HSP82, PIH1, HSC82, RSA1, HIT1, NAF1, RVB2
